renal fibrosis
Rattus norvegicus, Rat Genome Database, Mammalian Phenotype annotations

formation of fibrous tissue in the kidney as a result of repair or a reactive process

Identifier: MP:0003985
Synonyms: kidney fibrosis
Parent terms: is a abnormal kidney morphology
Child terms with annotated genes: renal interstitial fibrosis (6); renal glomerulus fibrosis (3)

Genes whose perturbation gives this phenotype (4):
- Add3 (adducin 3): PMID:32029431
- Egfr (epidermal growth factor receptor): PMID:15033924
- Mir146b (microRNA 146b): PMID:31668631
- Sod3 (superoxide dismutase 3): PMID:31972339

Further genes annotated to more specific terms (6):
- Ednrb (endothelin receptor type B)
- Col4a5 (collagen type IV alpha 5 chain)
- Ednra (endothelin receptor type A)
- Nr4a1 (nuclear receptor subfamily 4, group A, member 1)
- Mmp2 (matrix metallopeptidase 2)
- Lepr (leptin receptor)
